# combined oxidative phosphorylation deficiency 56

Organism: Drosophila melanogaster
Source: Alliance of Genome Resources disease annotations
Evidence codes: IEA electronic annotation

A combined oxidative phosphorylation deficiency characterized by lethargy at birth, hypotonia, developmental delay, myopathy, and ptosis that has material basis in compound heterozygous mutation in the TAMM41 gene on chromosome 3p25.

Associated genes (1):
- CG33331 (uncharacterized protein): implicated via orthology, IEA based on TAMM41 (Hsa)

Identifier: DOID:0070429
Synonyms: COXPD56; TAMM41-related condition
Parent terms: is a autosomal recessive disease; is a combined oxidative phosphorylation deficiency
